Organism: Homo sapiens
Source: Harmonizome dataset CTD Gene-Disease Associations (part 2 of 2)
Set type: disease
Association: gene-disease associations by manual literature curation
Measurement: association by literature curation

Genes, continued:
DEF6, DEGS2, ADCYAP1R1, CCDC117, PKNOX2, ST8SIA3, HMCN1, FAM171A1, STAC2, TMEM40, POMGNT1, SELENBP1, RXRG, PLA2G6, CBX5, ATAD2, CAVIN3, SKAP2, RPL31, RHEB, PLAAT3, RPL27A, SLC16A10, IMPA2, STK17B,
RBBP8, PRKCH, DLC1, TGM1, ALOX15, KDM1A, SCHIP1, CTRB1, SLCO1A2, HNRNPF, FXN, MACROH2A1, RNF19B, PIN1, HLA-DMA, CD302, GPRC5C, GPRC5B, NPR2, FARS2, RPL37, JCHAIN, GNAZ, CIT, EIF4G3,
ROBO1, CUL4A, ACP1, MORF4L2, HTRA3, HSD17B7, HTATIP2, RPS27, HNRNPU, HDAC5, IFIH1, ENG, SLC10A2, GYS2, SFXN1, FDX1, FIGNL1, MTHFD1, MSX1, RUNX3, BAZ1A, CD55, GJB2, NADK2, HOXA4,
TSPYL4, HKDC1, VPS29, KLHL2, OCRL, KCNC1, RASGEF1B, GABPB2, NIFK, FER, FAM171B, SLFN5, LARP4B, YIF1A, DLL4, SSTR4, ATN1, MICALL1, IFNAR1, CTRL, TREM1, P3H3, PLD4, RASD2, PDS5B,
NHERF1, TPX2, CYP11B1, TMEM163, SLC17A1, STK10, OGFRL1, NDUFA13, ABHD4, FADS3, TYK2, AP1S2, EPN2, DNAJB5, EPS15, CD3G, RASGRF1, ALDH8A1, STEAP4, MPG, ADH5, TIMM8B, TUSC3, GABPA, EPS8,
ATG12, TIRAP, WNT3A, RAB14, ZEB2, DHX58, MN1, DDB1, ADAMTS4, STAU2, SLC35D1, LTBP2, CLDN7, PSMC3IP, MPDZ, FAIM, SPRY1, SATB1, PANK1, USP3, EPYC, FTMT, GFOD2, GNGT2, HBP1,
KIF1B, BMP6, GMNN, AHNAK, RIPK1, GLIPR1, FSHR, AQP7, EIF3B, GK, CMBL, CARS1, ALDH3A2, F2RL1, PML, OSGIN1, MPHOSPH9, NCOA5, PPP1R14C, SUCNR1, SCFD1, DYNC2LI1, RGS13, BRD7, SH3BGR,
PLA2G4C, SETMAR, IGSF11, COL22A1, CREB3, IFT57, ACAD8, BRI3BP, OLIG2, CACNA1B, CDH7, ELF2, FPR2, IL15RA, CRYBG1, BCCIP, PDK3, WNT2, PIDD1, SPRED1, SH3GLB1, DAB1, YRDC, MALT1, BCL6B,
SRRM2, INPP5A, GRM4, CCDC80, TNFSF13, NCF4, MBD2, MT-CYB, DTX4, PARVA, CRISPLD2, PLA1A, HSD17B6, PFKM, QSOX1, SLC5A3, EIF1, TIMELESS, IRAK2, CDA, LAPTM5, MBNL2, ACOT2, TLR6, PABPC1,
RBL1, MCM3, GCNT3, PLD3, EPHA4, CHCHD10, PKIA, KIF3A, REV3L, KPNA4, TRIM28, CLCF1, EVL, SHISA2, FCGRT, UQCRFS1, TENT5C, DNM2, TRIO, FOXC1, PAPOLA, DUSP3, PIM3, HAT1, PTGER3,
STOM, HNMT, DKC1, CAV2, ALDH1L1, FBN2, NR1H2, COL4A2, SLC22A12, PPP2R1A, MDGA2, SOHLH1, UNC5C, CDADC1, CITED1, SLC25A32, MOG, RNF125, BCOR, RAB40B, PLSCR2, PDCD6, FZD3, WDFY1, LPAR6,
GNPTAB, LDLRAD4, RASEF, SLC66A1, SLC49A4, DBNDD2, DSPP, MICB, MS4A6A, HACD2, HACD4, NAPG, RAB2A, ARSG, CLPTM1, LMO1, THRAP3, UMOD, TMT1B, HOMER3, TRIM36, INPPL1, LIPH, DMXL2, SEMA3E,
TEX261, TSPAN3, RAB38, DOK2, PPP2R2C, TMEM106C, LDB2, MCHR1, SYT3, PPIE, GLRB, SORCS3, KCNF1, PTPRCAP, MARVELD3, COMMD8, MIR25, SPATS2, TRIM2, IL1RAP, MRE11, NIBAN1, RPS27L, PTPN13, CDK2AP2,
USP15, HTR1D, ABTB2, CPM, KLHL21, EPHB2, CHRNB1, CSNK1E, GNAT1, GFPT1, KCNJ5, IFI44L, PDLIM3, RBM14, NDUFS8, WNT11, FRMD4B, HEY2, CDCA3, PYGL, IRF1, KYAT1, KCNN2, RAD51C, CTNNA1,
PSMA5, DPYSL2, GRPEL1, ATP1B3, TP73, ALK, RYR1, RAD23B, GDA, SLC25A10, MTSS1, PGRMC1, SYT2, NGLY1, RAPGEF5, PGPEP1, TBX2, ZFTRAF1, KAZALD1, KANK4, RAD1, MFNG, NSG1, TTPAL, EPHB1,
FAM110C, FERMT1, NDUFA9, MYOM1, FBXO3, MFAP5, ATPAF1, WTAP, PRSS12, MIA, CEMIP2, PRR16, MIS18BP1, STYX, GPSM1, LPCAT1, SYT1, XRCC4, PAQR9, EFHD2, RPA3, PSMA3, LPXN, SCN8A, PARP14,
SFTPD, MLEC, ABCF2, MCCC2, PCYOX1, MPST, TIMM17A, RHOBTB3, MT-CO3, NEK2, F7, CEL, ANP32A, CDH13, BDH1, H3-4, PYGM, PXN, RHOC, SFTPC, FANCD2, KMT2A, TES, FAH, TRAPPC3,
RELT, TNR, ERICH1, MIR17, NPAS3, MIR134, DZIP1, KCNIP3, MTERF2, PSENEN, TM4SF5, CPNE7, GPR83, UTF1, CWF19L2, ADAM19, F11, ALDH1L2, KIF4A, MGAT2, TCF12, CENPN, SPAG9, CAP2, TJP3,
TRA2A, H2BC5, HEXA, SLBP, PPP1R1A, SRF, SNRK, ASTN2, OSR1, RIN1, SFRP5, WBP4, DNAJC15, SSR4, HNRNPM, EMX2, SLTM, ASH1L, SEMA7A, ATP6V0B, PLEKHH1, GREM2, NRG4, CLASP2, EYA2,
CDC73, NT5C2, MED14, UGT1A5, COL10A1, FPGS, ST6GALNAC4, PCSK5, BAMBI, SPON2, ENPP1, CRYZ, AKR1B10, TAP1, ZWINT, ACSL3, MARCO, NCOA7, PARD3, AS3MT, MYLIP, XPO1, CD34, RPL32, VAMP2,
SIK1, TINF2, ZBTB10, STXBP1, CYP2S1, LAMA3, LAMA5, SRPK2, ASGR1, CXCL16, PRKCQ, FRMD4A, SLC6A7, STAT5A, SLC29A1, FOLR1, SLC18A1, ADCY1, SIPA1L1, TMEM33, CHRNA6, ZFP91, LCT, APLNR, PDCD10,
MYL12A, KAZN, LACTB, CLCA2, RNF146, IGF2BP2, FGF4, GYS1, CAP1, RPL36, UBE2S, RO60, AP3D1, RIPOR2, SLC25A45, SPSB4, CHRNG, CHRND, CUL4B, RBM15, RYR3, DNM1, HLCS, AKAP8, GUK1,
ERBIN, CALCR, PHKA2, ARID4A, CLDN23, ORC4, SPAG4, PHTF1, SH3BP2, RPL26, BCAM, YPEL3, NIN, LY6G6C, TRNP1, CHCHD7, CAMTA2, TBC1D10A, SALL4, TAFA5, UROS, ITIH3, GPD1L, PSMC2, ZBTB46,
USP21, ZNF503, SLC16A5, GREB1, STARD7, CEP83, FMO2, BMP15, TYMP, ALDH6A1, ERCC6, MKNK1, DRD5, S100A13, BRD2, AVPI1, RUNX1T1, ABHD5, RAB8B, STARD4, RALA, ATP5MC3, TACC1, INA, SEMA5A,
PLEC, AACS, ARF6, CUL3, TNIK, ATG7, LTA, SLC7A2, FHIT, SLC5A1, FGB, MCCC1, SDCCAG8, SLC6A20, TRAK1, HNRNPR, TEAD1, EBPL, PDAP1, RANGAP1, CCNDBP1, GNL3L, UBQLN1, EDN2, CHFR,
FNDC5, GOLT1B, NTSR1, RAB3IL1, SLC24A3, ARHGEF6, TMEM158, POPDC3, ASCL1, FXYD3, FLOT1, CENPK, EPHB3, HSPBAP1, NCEH1, TERF2, CDK13, S100A1, NEB, LATS2, MCOLN2, TAF1D, VARS1, SAMM50, PARM1,
LYNX1, NUDT4, PDZD2, PDLIM2, ELMO1, MUC2, ATE1, AIG1, TRIM13, PLIN5, MC4R, CCDC88A, MPEG1, PLEK, PIGR, SCARA3, TNFSF13B, UGT2B28, MYH11, HACD1, NUP58, C2, NUCB1, CYP39A1, SLC2A8,
STX1B, KRT80, AK5, PDE4A, NCOA1, MTUS1, CAPG, NCOR2, ADK, TNNI1, SEPTIN5, CHST7, NKX6-2, SLC4A8, WNT7B, TBC1D17, TMEM132A, HS3ST3A1, APBA1, RPE, RAB7A, DDX54, ORAI3, TMEM229B, AK7,
ABLIM1, KCTD12, AADAT, SMAD6, RARRES2, COX17, LBH, MERTK, HLF, SLC12A3, DPP7, SFRP1, IL13RA1, ASF1B, C5, TNNT2, CCR5, NACC2, SMPD2, TSPAN12, TSPAN13, MRPL13, RAB5B, FASTK, HNRNPD,
VIL1, LAT2, SLC25A22, AXIN1, MASTL, SURF1, PLXNA3, SPHK2, MAD1L1, ECHDC3, KMT2C, ASB13, SOX13, RAB12, RCBTB2, ING3, KIFAP3, SRP72, SDCBP2, PHF14, BCL11B, PANK3, RBM12B, PDZK1, TMEM63B,
HOTAIR, TMEM97, TFF3, COMMD6, PKD2L2, ILF3, ACADSB, PRKD1, TSLP, NAV2, EXOSC2, SPTLC2, DDX21, ACTR3, CRYL1, CACNA1D, NRTN, LMAN1, AJUBA, CDC7, RPS10, TOPBP1, SUCLG2, TACR1, EPHA2,
XPC, POLB, ALDH7A1, CSRP1, GATA2, XIST, NDUFA1, AP2M1, GLP1R, FKBP14, ABCB9, SNCB, SKI, NIF3L1, REST, ARPC4, DDX39B, AKTIP, SYTL2, CELSR1, COPB2, CDK14, CRLS1, PEX13, TMTC4,
TNRC6B, ATP6V0E2, TCP11L2, UGT2A3, LRR1, CCR9, YPEL2, ZBTB7A, HLA-F, CEP128, RWDD2A, STIM2, PEF1, HELZ, KCTD20, ARPC5L, CNOT12, OMA1, TSN, GALNT16, HOXB4, SBF1, NDUFA8, SFXN5, RNF44,
ATP5MK, FGD5, SIX4, TMEM144, SLC35A3, CLEC6A, TMPRSS4, CC2D1B, BSCL2, APC, RPA1, ECM1, KCNJ11, DHODH, TCN2, GGH, UBE2N, PRKAB1, TRIM16, CD274, KDM3A, SACS, SAA2, TRPA1, PPP2R2A,
ETFDH, SMPD3, PC, PSMA4, PTGER4, TOP1, SCGB1A1, FZD4, SLC19A2, SLC22A9, RPS6KA2, TJP2, SDCBP, PSIP1, HES6, RHOQ, GLS2, COX7C, RSRP1, CCR3, ELOVL2, CDT1, IL4R, NCAPG, GCNT1,
TMC5, IGSF6, DYNLL2, CD5L, AMOTL2, PXMP4, CLPX, WNT2B, PCF11, MXD4, STRBP, SP4, HIPK1, LONRF3, ERMP1, SBNO1, PLIN4, QPRT, PITPNM1, NKX2-5, ANXA11, CYB561, PI4K2B, TLR5, PLCB3,
KIF5A, SNU13, AHRR, SLC7A1, MAPKAPK2, NSD2, HNRNPA3, USP14, FRZB, DFFB, MMD, HTR4, ERCC6L, GLRA1, RBM39, NME4, IL17RB, NCAPD2, ARID1A, ERGIC1, SERF2, WDR11, SCUBE2, DCTN6, ABCB7,
ZDHHC21, TMEM134, CPA5, DCAF6, PACC1, KIF9, KLHL8, EXTL1, MIR10B, RAB40C, CHMP2A, MORC4, LY75, FAM120B, PRR15L, ZC3H3, RIOK1, TCF15, TMC7, PRDM16, GTPBP3, FBXW5, NCKAP1L, CCDC85A, SBNO2,
CTR9, ESS2, KHDRBS3, CFHR1, CBLN1, CCDC91, NDP, GATA5, ASPNAT, NFASC, SOX30, ASTL, RFX2, ACBD6, EVC2, PEDS1, ATF7, SRMS, ZSWIM5, IL11, VPS13A, PDSS1, HLA-A, ALG2, ANAPC5,
BCL2L13, ARL3, C8A, GLG1, SGPL1, KLHL7, PKD1, GNG7, BAG4, SP100, SCN3B, TMEM45A, TK2, RNF145, ATP6V1C1, PFKFB2, CPLX1, CEP57, SLC43A1, LARP6, MCC, GFI1, CORO1C, TAOK3, SUV39H1,
HEATR1, YES1, RNF14, NKX2-1, PGC, APOBEC1, RPS27A, SCAMP5, RPN1, CD2AP, COL5A1, PAPSS2, CA3, ZMAT3, IL3, IL7R, HFE, FBP2, ARNT2, IREB2, PAPPA, RIOK3, COTL1, ITIH4, SGO1,
CDKN2D, BMF, ABCC9, CLDN2, PAH, NAP1L1, S100G, ID4, TRIP13, RPL12, IFT88, SAMD4A, CITED4, MMAB, KCTD15, SLC25A36, GPC4, NFATC2, PTGES2, MFHAS1, AUTS2, ONECUT1, NDC1, RHBDF1, ATL2,
DIDO1, SNTG2, GALR2, RGL1, PATJ, SLC39A7, PCOLCE2, PPP2R5E, MPRIP, PLEKHA5, FRK, HR, NEBL, TUBA1B, PCTP, ALDH18A1, NR2F6, FSCN1, ESRRG, DNM1L, SYK, GZMA, CAPRIN1, RPS2, SSBP4,
USP16, MIR15B, ESYT1, RFX4, METTL27, PRPF6, TESK1, CD8B, PIF1, MYOZ2, GRM6, SETD7, DHX30, AFF1, ABI3BP, STX8, GPR183, SH3RF3, B3GALNT2, SENP2, RPL23A, SLC39A9, AQR, UTP15, ZDHHC7,
LSM7, COL4A4, APC2, FGFRL1, RNF113A, RBM4B, PPP1R16B, ABHD15, SERAC1, RGMB, DPP6, FKBPL, H1-2, IL24, NR5A2, TPM4, ITGA3, ACSS2, TGFB1I1, AGRN, TSC1, CAMK2N1, NLRP3, ARPC1B, KDELR3,
ABCC8, CYP2F1, HSPB6, PTH1R, RGS8, KLC1, RNASET2, ACVR1, QDPR, MEN1, FNDC4, PDCD2, PURA, NBR1, IL32, KIF14, CRY2, ATP5MG, FEZ1, MSH3, FH, NDUFV1, RPS4X, AHCYL1, BEX2,
PPT1, ANAPC1, TOB2, RBX1, NFE2, NKD1, BORA, CTPS2, WSB2, GPR155, CYB5R1, FAR1, GLI3, SH2B3, TDH, JSRP1, CAMK2N2, MYOZ1, ZNF878, BIRC7, PDZD11, GUCA1B, ASB4, WDR17, CHSY3,
HHATL, UHRF2, SYPL2, PODXL2, SDR9C7, SRGAP3, TUBGCP4, CTF1, TSHR, TPP1, CRIP1, PER3, FBLN5, CCL8, SCARB2, ALOX12, RBBP6, VEGFD, TBL1XR1, CACNA1I, WNT6, CASQ2, ANAPC4, PWP2, CFDP1,
CASD1, HELQ, ZC3H6, ISY1, TM7SF3, ITGBL1, COIL, NEK9, ONECUT2, TMEM150A, TAF5, ACSM5, FGF16, KCNJ10, TICAM2, HOXD10, MIR27B, GPAA1, AFMID, TUB, MYOM2, SNX8, OSBPL7, BICC1, HUWE1,
PKP1, NPM1, CCNB1IP1, SIX5, DIPK1A, HYI, IFT27, KCNG1, ING4, SUPT3H, HDGFL3, C1QTNF6, WBP1L, TOR1AIP2, CARM1, USP43, LDB1, USP4, MMP10, POLE2, HMGA1, ALDOB, ALPP, TIAL1, EOMES,
ACSS1, N4BP2L2, IFI35, AQP11, CD58, ETNPPL, PPP2R1B, CSPG4, PDGFRL, ABHD1, TNRC6A, CHRM5, DNAJB2, GEMIN4, MMP15, CREB5, ICAM2, RBM5, LZTFL1, FLI1, ATP1B2, DPEP1, NEAT1, EHD3, CCKAR,
DNAJC9, IRF2, SMC3, PHF20L1, HLA-B, BASP1, CDCA7, PBX1, CLCN3, RPS6KA5, ELAVL1, CYB5R3, AGXT, PDHA1, STAT5B, SERINC3, ANKRD37, IL10RA, PGM1, SGMS1, KIF22, ATF1, MBL2, IDE, HEY1,
PYY, NMI, ZFHX3, RBM24, CHRNA1, UBTF, SMAD5, ARHGAP22, UBFD1, PRP4K, GMDS, GABPB1, CELSR2, UQCRB, ETF1, IDH3B, PIPOX, ROBO2, CRIM1, EML2, EHBP1, PLXDC2, PDIA5, TIMM23, PALM2AKAP2,
OAS2, RAB11A, CLIP4, SEPTIN11, GPM6B, SEC63, PDSS2, SLC38A6, CRHBP, MRPL15, RFLNB, TREH, URI1, S100A16, CERS4, B4GALT2, PDCD1, GPAT4, NLRP12, RIOK2, RASIP1, GNPNAT1, LIMD2, PARP12, BCL7C,
RUNDC3A, KLRK1, QTRT1, CLTRN, MED27, IGFBPL1, AKAP7, MICAL1, ANKHD1, GSE1, CCNT1, CASP14, OBP2A, BRMS1, TAF12, ALDH1A2, SDC2, EZH2, EXO1, MRPL47, MIR497, ADIRF, FGF17, RTN4RL2, TLR8,
FOXS1, ADAM1A, C4B, AZIN1, LY6G6D, DCK, HS6ST3, YWHAQ, EIF1B, TLCD2, MINK1, MIR205, ADAMTSL1, MORN2, CDC40, CCL1, CABLES2, FBXL6, KLF16, CHPF2, C1QTNF7, EDARADD, GRAMD1A, MEIS2, DOCK8,
PTPN21, APBB2, KCNK2, ROR1, ABHD3, UAP1L1, JAM2, UPF3B, TIE1, PALS2, CRYAA, RNF4, FOXJ1, ANKRD11, TMEM140, VAMP1, SFXN4, RBM12, GCAT, THPO, CREBRF, CLOCK, HAO1, CXCR2, UGT2B7,
PRODH, RETSAT, SGSM3, OSBP2, CEMIP, CAPZA2, WDR47, SCFD2, SLC13A4, YTHDF2, ACBD5, PRRX2, PAQR8, EPDR1, CIB1, CRELD1, MAP4K5, EXOC2, TCEAL1, EIF1AY, DDX27, TCIM, MOGAT2, TUBB1, CALN1,
RCHY1, EPC2, SLC5A7, GRHL3, SCAND1, SOX3, EIF2B1, PTPRH, CIAPIN1, PRSS16, HAP1, AMY2A, KCNT1, CNOT7, THOC1, FOXK2, TTC7B, HPS1, SLC9A1, COL14A1, MTARC1, CTCF, AQP8, GLRX3, GRK2,
BAIAP2, CDCA7L, NHERF2, COL5A3, MAPK8IP1, MFN1, EFEMP2, VIPR1, FXYD1, EHD1, DEPDC1B, NFE2L3, E2F5, FURIN, SEC62, BCL11A, SERPIND1, CAST, PRDX4, CNN1, PTAFR, EIF4A2, SORL1, HPSE, IRF7,
SPDL1, MED1, TPO, TXNRD2, CHST6, RIN2, IBSP, RBM25, ARPP19, MAN2A1, MPZL1, IER5L, ACSM3, BAG2, CDC27, PLA2G1B, STAG2, MYO9B, NDUFB7, SYNGR1, ZFAND5, GOSR2, JAG2, PDE1B, IFRD2,
NNAT, TAF9B, SF3B1, CAVIN1, CRYZL1, SLC38A5, CPXM1, MARS2, RABGEF1, CHST11, KCMF1, FAHD1, RPS25, WDR5, DHX15, CERS5, STON2, TMCC3, CHN2, USP32, KCTD1, WNK4, EYA3, HOXB9, MICA,
PLA2G15, RBM38, UGGT2, TENM4, MCU, PPP2R3A, SUSD3, SLC26A11, DNASE2, FBXO2, APEX2, CLSTN2, TPST2, NIBAN2, ELMO2, SYBU, PKDCC, SOX7, SRPX2, TMEM38B, DNMBP, PNPLA7, METTL3, BCAN, MYH1,
RCAN3, ARID1B, PI4KA, INPP5K, ISLR2, ISM1, LRRC27, EDC3, OTOP1, MESP1, DROSHA, VPS52, SPIRE2, MGRN1, ZXDC, IRF2BP1, TMEM80, EFR3B, RNF32, SDK1, SSPOP, PIGY, ATP6V1B1, MEDAG, FOXI2,
PIR, PRDX3, FECH, SMC4, ATP8B1, TPD52, ADAM10, GNMT, EXT1, PRPH, CTBP2, MAP3K12, DACT2, PRRX1, CDC14B, NRGN, CENPM, RXRB, NDUFA3, FBXO9, WNK1, LBR, KCNJ3, HES5, PON2,
RIT1, HIBCH, PICALM, TSPAN7, ITGB6, SLC37A4, KIF20B, E2F2, CSHL1, ADAM15, NDEL1, PPP1R13B, COL27A1, BCL2L10, TMED4, MRPS18A, NRARP, PMM2, MRM3, LIMS2, PRKRA, CGGBP1, LONP2, RAB28, MIR200C,
RPGR, ATP8B2, RPL34, TRAM2, RUNDC3B, TNNT3, BTK, SCG3, ARHGEF1, MYL11, PLVAP, MEP1B, E2F4, OAS3, CDC37L1, PPIL4, ECI2, NHSL1, OPCML, STK25, RBMS3, SKIC8, ANO6, MLX, SUMO3,
TRPC1, ST6GALNAC5, YIPF5, F10, PTPN1, MIR154, H1-8, DUSP28, FAM234B, ANO7, BEND3, ITGA2B, PLA2G5, EPHA1, NMT2, DNAJC12, BDH2, DEK, ACVR2B, PRDM1, GTPBP2, DYNC1H1, PRICKLE1, KALRN, ATP6AP2,
CDC42BPA, YPEL5, FKBP11, KIFC1, ADRA1D, PDE4DIP, POLD1, MYB, NKX2-2, AAGAB, CIP2A, CASQ1, OTP, LDLRAD3, HOXA3, BCORL1, CCDC106, OCIAD1, CRYBB1, AMIGO1, MECOM, CCDC3, LMTK2, WDFY3, POU3F3,
EXOC7, INTS3, TBC1D22A, COX10, FBXW9, RPUSD2, ADAMTSL5, FOXI1, NBEA, A4GALT, MIER3, CAPN15, SCYL1, PKHD1, WNT1, CDC42EP1, NAPEPLD, NOTCH4, DNPEP, NFATC1, TMEFF1, SPG7, CSNK1A1, PITPNB, B4GALT5,
NCAPH, CCDC90B, API5, MMP23B, SPEG, ZNF207, UHMK1, AP1B1, NAV1, SLC12A8, CELA2A, TRIM38, PRRC2A, FKBP8, INSL6, NFYC, BLOC1S6, CTSA, RICTOR, ERO1B, KLF1, MBOAT1, ECE2, NRBP2, DDX50,
SSPN, SDAD1, LGI1, SMURF1, SHISA5, CORO1B, OSBPL8, PID1, RCOR1, EIF2B3, FIGN, SAT2, CGNL1, PPM1K, GBP6, PDE4C, DAG1, F12, PNN, ACAN, TRAF5, TNFSF12, GNL3, SERP1, MYBL1,
EAF2, MYCBP2, KIF18A, OGN, LHFPL6, MBNL1, RHOBTB1, KCNN4, TBXAS1, MYO1B, TDG, SHANK2, VSNL1, SCN1B, HNRNPAB, CARHSP1, CBX3, DLL1, FOXP2, NEK6, CD82, ANGPTL2, TPR, GCKR, ITPR2,
THBS4, RAB30, RAB3D, LPIN2, SLC17A3, SYT4, CDC42EP5, ABI2, SLC7A6, RIN3, AMN, GALNS, LIN7B, CDYL, APBB1IP, FBXO31, TIGAR, MYBPH, CD84, C4BPB, SIAE, SLC25A29, MANBA, DYRK3, EMCN,
NDUFB9, STEAP2, SUMF1, CDK19, PRPF40A, RAB24, MED10, TTL, DET1, LRRC8D, SEPTIN7, SLC6A18, ZDHHC14, TM6SF2, WDR36, BICD2, SMARCA1, MRPL4, IL27RA, CABYR, ABHD12, ASH2L, LEAP2, MYH2, NR5A1,
HSD17B3, FBLN1, CHST1, NR6A1, DNTT, UNC5A, ZCCHC14, CPVL, WDR7, HOXD8, EBF2, RUFY1, PRR5L, ADAMTS12, TRAF7, POLR1E, PPP4R2, SGCE, MRPL22, CELF4, CLIP3, RANBP6, GNPDA2, ADPRH, AP3B1,
FGFBP3, PDIK1L, CEACAM5, APH1A, TYR, HPGDS, APOC2, ITSN1, HILPDA, RHBG, AGPAT3, PPRC1, DNAJA4, UBE2H, NDUFA7, NUDT1, CABLES1, HMGCL, IMPA1, MAP1LC3A, ARHGAP18, LAMA2, HJURP, RPL22, SORBS3,
SHANK3, GPR146, MXRA7, OBSL1, XK, TMEM50B, RBCK1, OLFML1, MIA2, TCEA2, RHEBL1, PAG1, ZKSCAN1, TAF1, CELSR3, PDE8A, FEM1C, POLR1H, NMB, CHD4, GRPEL2, RTN4IP1, VAMP5, ORAI1, GCSH,
LILRB4, NME6, MREG, SSTR1, SNX9, HTT, CDK5RAP2, KBTBD11, MBD3, RHOBTB2, SH3PXD2A, POLR2F, RGS20, HSBP1, PRPF38B, TSPAN2, PES1, MUSTN1, CCNL2, BANP, BLCAP, CYP27B1, DLX2, RAD54L, SSR1,
ACBD3, MEST, DNAH7, ICA1L, SGK2, IL2RG, CYLD, TYRP1, TKTL1, PZP, LTC4S, LRFN1, DDX3X, DUOXA1, TSPYL3, ABCD3, ADH4, PTGER2, PTPRC, MIR638, ZW10, TSPAN14, SLC25A37, AOAH, PATL1,
DENND1A, UBE2J2, SNW1, VTI1A, PHF8, HOXD9, ANKRD13C-DT, RFX7, HHAT, MRPL39, STK11IP, ANGEL2, ZNF385B, ATL3, LDAF1, GRIP1, GALNT4, STN1, BMERB1, UTP18, BOLA1, SH3GL1, CCDC136, THSD4, PGBD5,
GET3, MSI1, C1R, SMO, NEUROG3, LEFTY2, ARHGAP11A, HEXIM2, NUDT7, SPRY4, DOLPP1, FGL1, PPP1R9B, ANKRD27, MED24, CCDC116, MYT1L, CPNE4, FOXD3, CLGN, SMARCA2, TLR7, C1QTNF1, SYNPR, USP45,
CNIH3, MAN2C1, ACAP3, BOC, HLA-DMB, HCLS1, KCNS3, CLK3, BAG6, MGAT1, IRF2BP2, GALNT15, LONP1, PIAS2, RNF6, GDE1, GNG12, HCRTR1, DNER, NETO2, SOX5, NPHP1, SND1, ITGAE, CBLL1,
INSM1, HS6ST2, PCBP4, P2RY14, RPS26, TRIM54, OAZ1, SCX, PLXNC1, TTLL12, STARD13, HNRNPH3, EBI3, SPR, UNC13B, PPP1R9A, BABAM2, PAK6, MEOX1, PCBP2, TRMT1, HCFC1, GPCPD1, MTHFR, HAS2,
SKIL, NRCAM, H4C3, GULP1, EI24, PLP2, AZGP1, GFRA2, NPR1, IRF6, CFH, ADH1A, NAT2, PCSK1, GABRE, F9, LAP3, SLC66A3, FANCL, GNS, MXRA8, TRAK2, PNPO, TMED3, EEA1,
AHCTF1, STAMBPL1, PIK3IP1, SLC30A10, FOXO4, PGM2, GNB5, TFCP2L1, NELFE, GIT2, RAMP3, MTA1, MTAP, B3GALNT1, ARSA, RPLP2, RALGAPA1, OSBPL3, OSR2, NUAK1, TMEM14A, NPHP4, RPL19, SEMA3A, PHTF2,
UGT2B4, SMPX, BET1L, SYNCRIP, AXL, CHRNB4, INMT, FANCA, ADAM8, ATP5IF1, SCPEP1, MMUT, TRPV6, SCNN1G, TTN, RPN2, TAAR1, ABTB1, SNHG8, SLCO1C1, INPP5F, ENTREP3, EBAG9, RGS7BP, PLEKHG1,
CDX4, COXFA4L3, NPVF, TRAPPC6A, CYFIP1, POU4F1, NKX6-1, PLAC9, USP12, B4GALNT4, FOXP4, RFNG, MAML2, ENTPD3, PHKB, RGS18, DAZL, KLHL26, CDC23, PSTPIP2, MED6, TMEM184B, PHF5A, ACTR6, NOC4L,
KAT7, B3GALT1, ALYREF, MED11, FTO, CD1D, UPK3A, EIPR1, POLR2J, MIR203A, SH3D19, L3MBTL2, FANCG, LRP8, GART, SYPL1, PRF1, LAMP3, APOA5, GBX2, SULT1D1P, CRADD, GDPD5, MIR22HG, KLK8,
AGXT2, PTGIR, MRPL49, IMPACT, PITPNA, ZHX2, MPZL2, KPNA1, CDH8, TMEM45B, CCNO, TTF2, DCAF11, NSFL1C, CTDSPL, NDUFB6, CLEC11A, SLC16A4, SYCP3, PJA2, RAP2B, SNRPA1, PRODH2, DYRK1A, SEPTIN9,
LDHD, BAZ2B, PGRMC2, POU2F2, GPHN, TEP1, JADE1, ZFP14, EME2, GHDC, NSUN4, SARNP, KCNH8, WNT9B, MIR542, SPATA3, LHFPL4, TIGD5, PRND, NELFB, OGFOD2, KIAA0930, ZNF711, BICRAL, EXOC3L2,
APOD, MAFG, ALDH3B1, GARS1, RPL7, BMP1, UGT1A4, DTL, RPL10, CNR2, GOLGB1, ALPG, DSC3, PHF7, IRGM, ATP6V1E1, AFG3L1P, CUEDC1, SOWAHA, HS3ST2, TAF6, SLC8A3, NEUROD2, HOXB1, KDM5C,
U2SURP, HYDIN, PPP2R3C, CEP152, SLC6A19, SIX3, NCAN, ULBP2, UROC1, MTFP1, SEMA4F, LINGO1, CFP, TRAPPC6B, TESC, DDI2, ANAPC7, SOSTDC1, TNKS2, PLPBP, EPHA5, COL9A1, TRMU, AAMDC, STT3B,
ADNP, GP1BB, MRPL40, ESAM, FRS2, HSPB3, ALG9, EIF4E2, PRPF8, FZD6, PPFIBP2, HS3ST3B1, ITPKB, FAM117A, LRIG3, USPL1, CORIN, SNAI3, PPP4R4, DGKE, SSH2, SLC2A10, PALS1, SLC37A2, TIMM8A,
RNF2, EHBP1L1, IGF2BP3, CTTNBP2, ARHGEF10, ARSB, CCT8, ORAI2, TLX2, SLC30A2, XCL1, ARMC1, FASTKD4, PHB2, MAP7D1, ZDHHC5, SEC23B, ADAMTS15, METRNL, CEP63, ZCCHC7, GGNBP2, DNAJC5, THUMPD1, HEBP1,
PRR7, PPM1L, GTF2E2, SPATA20, SPATA2L, THBS3, SLC48A1, TMEM43, TAPBP, SEMA4A, PIP5K1B, MIR99A, USP8, FZR1, MEIS1, MFAP2, NOTCH3, PLD2, NASP, RAP1A, DHRS2, NRXN1, HBA1, RDX, SRD5A1,
FBL, HLA-DQA1, SEC14L2, PRMT2, THOP1, TRERF1, MANEA, KRT16, HDLBP, MCTP1, SLC27A3, C5AR1, MLC1, LIMK2, POLH, EPSTI1, CD37, GALT, RBM33, RHPN2, CA4, CHTF18, RFK, AGTRAP, MYCBP,
PLEKHO1, IL9, OPLAH, PGLYRP1, ST3GAL4, PPP1CC, PACSIN2, COL13A1, SEM1, NAT8, GCHFR, CALU, NNT, SLC15A1, CLDN5, CDK7, SLCO4A1, ART5, MPDU1, PLA2G3, RNF170, AGAP2, HERC6, ANKMY2, COQ4,
SPATA6, POLR3D, TMEM64, MIR183, MIR34B, PSD, LRRC41, TRDMT1, MSTN, PIN4, EPN3, GLB1L, R3HDM2, DGKH, MPP2, UBE2Q1, NUDT18, STX5, GLRA3, SLC2A13, DCTD, HAUS8, OLIG3, AVEN, MARCHF6,
HGS, ADCK2, FGD6, SLC5A9, MED28, AMN1, DNAJC6, REG4, HTR5BP, C2CD5, MMD2, LSM10, LMTK1, CTDSPL2, ZNF148, FCF1, NDFIP2, MIR93, SLC44A3, SLC30A9, NUDT6, PTGR3, GAPVD1, NARS2, ZSCAN18,
CXCR6, SLC24A5, EPHX4, GLDN, RNF208, TEKT5, ZBTB8B, SNHG15, MIR92B, BTN1A1, ATP11B, KLF17, IFI27L2, YIPF6, YBX2, MIR1915, MFAP3, HADHA, MT-ND1, SLA, SNRPD1, PSMD14, KDM2B, TRIM59, ERCC3,
AQP5, SLC14A2, PKD2, PALMD, ATP5ME, TRIM22, EXOSC4, PXDN, CNDP2, INTS6, CLCN5, RASSF2, SGO2, TSC22D2, RFTN1, SLC16A2, NME3, UCN, NELL2, COL4A6, COL4A3, SMOC1, FNTA, MFSD2A, ARID2,
ING1, TBC1D8, DLST, TMOD1, SLCO1B1, ACTN1, ERO1A, RFC5, FGF10, IVD, CAD, RPLP0, KCNJ2, TREX1, GINS1, MYH9, GJC1, NMBR, ZFHX4, CNBP, CLYBL, FAM20C, TROAP, POLE3, RPIA,
DCSTAMP, MXD3, SDHD, SESN3, RAB23, ARRDC4, C11orf87, EML4, FOXA3, STK17A, EIF2AK1, SNRPB, RPS16, TLE1, TNFRSF14, CDK9, SASH1, TOX3, RPL21, RIPK4, DENND2C, RASA4, FAT3, LRRC1, TSR1,
SNCAIP, FBH1, ZDHHC23, LYL1, RFLNA, AFAP1L2, KLHL27, ZHX3, DDX4, NCAM2, LOXL4, SGCG, SPAG1, OIT3, ADH6, PPP1R7, NAPB, TASOR, HMGN5, PARP16, CANT1, BRMS1L, PNCK, GPR137C, LUC7L2,
PACS1, ACVR1B, RAB1B, MLXIP, PI16, NETO1, CD6, MIR26B, CLEC3B, SEMA3F, ELOC, CCDC88C, DLK2, RNF186, VPS33A, VWA5A, RAB34, ZIC2, CLDN10, ARVCF, TMEM198, RBIS, EXD3, EMP3, CCT5,
KLK1, PEPD, TP53I3, MT1F, NME2, ATP5F1C, TRAIP, JARID2, CRKL, SCN9A, MRAP, PCP4, DPT, CYP46A1, AHSA1, CKAP2L, GMPPB, STK38, RETREG1, NPTX1, TRA2B, BNIP2, SRI, DEDD2, SCAMP1,
SEPHS1, ASRGL1, KHDRBS2, MUCL1, KLHDC1, ZFP41, GPR61, CRTAC1, GNG3, AGRP, HEMGN, FITM2, APCDD1L, HECW1, TMEM121B, KCNK13, MNX1, NUDT14, PLEKHJ1, RTN3, AP4S1, RBBP5, NUP42, CCR8, SH3BP1,
AMY1A, UNKL, NKIRAS2, TSLIG3A, ARL2, C8G, MAD2L2, INF2, SORCS2, ANKRD33B, IL20RB, ERMAP, RIMS2, KLHL9, UBL5, APOO, CMTM8, SLC24A2, CCDC28B, BRI3, AGPAT1, NTAN1, GPR17, WNT9A, ZNF395,
KIF1C, P3H2, HOXB2, KMT5A, PROM2, BLOC1S2, DHX36, MYO9A, TPPP, RETREG2, SBF2, CPSF1, SDF4, BORCS5, NPRL3, ASPN, KHSRP, NOL6, KRCC1, SLC25A47, LNX1, PDIA2, FIP1L1, ZBTB2, TUT7,
GJA3, SRSF4, RNF152, SLC22A15, U2AF2, KCNG3, POLR2E, NDUFC1, CCDC122, XRN2, NLK, MTMR11, ST3GAL3, PYROXD2, GPRASP3, MELTF, TMEM106A, VGLL3, DMD, CGB3, H2AZ1, ADH7, GNRHR, GLA, ZBTB20,
G3BP1, LHX2, FGR, SPRED2, NUP155, POLR3K, KLF7, UBE3A, AQP2, MST1, PPFIBP1, PMS2, BPTF, FLT4, TLN2, SEC24D, SMURF2, PDE3A, MEF2D, NDST1, PGAM2, EPS8L2, SERPINA10, GPATCH4, SLC12A5,
FGFBP1, ASIC1, CYP4F2, USP7, RETN, GATM, FLNA, CASR, EGLN1, IVL, TPT1, RGN, INPP1, LRP4, MRPS18B, DNAJC10, AMIGO2, RAP1GAP, PIK3C2A, ATP5MF, LRIG1, UROD, TAX1BP1, SLC28A2, COX8BP,
CYTIP, SELPLG, PTER, COX7A1, CNTN1, SH3BP5, HDAC10, TUBB4A, ADPGK, TMEM165, EPB41L2, PPP1R13L, KLHL12, ZNF652, FRYL, TLNRD1, UBAC1, IGSF3, PPHLN1, RPS28, GLOD4, ICAM3, MIR34C, CERS6, AKIRIN2,
FNDC1, DHPS, MRPS25, MGAT3, CBFA2T3, UBIAD1, NONO, SYTL5, RNF149, AHSG, WRN, OTX1, TMC4, RAC3, TSHZ3, REPIN1, SLC44A2, CPB1, NPY5R, SLC30A6, RSPO3, SH3BGRL2, MRPL50, BLK, PKP3,
PLXDC1, TRIM11, POPDC1, SERPINA12, CDH4, FMNL2, CPNE1, SNRPG, LCMT2, TSSC4, RRAGA, CCDC92, RABEP1, EARS2, RASAL1, CYB5B, PPM1M, GDF3, METTL6, TXNRD3, NOB1, DOK1, TMEM42, ZMYM6, NDUFB10,
AHNAK2, SEMA4G, GPC6, H3-3B, CIDEC, NSDHL, RSRC2, AARS1, ARL4A, HLA-C, PUS1, COMTD1, SPINT2, IRX5, ANK1, BCAT2, TFR2, G2E3, TNFRSF8, SFXN2, CDC45, NME7, PDLIM5, FUCA1, ELF1,
LRBA, TOLLIP, APOBEC3B, DPP3, GPX7, GIPC2, TP53BP1, ENPP6, SRL, MIR324, KDM8, MIR376C, MIR27A, KIF17, STK32A, TMEM222, SP8, ALOX12P2, EML3, CD209, C1orf54, PCLO, FOXD2, ZMYM1, UPK1A,
MYLK3, DDA1, CTSW, ALKBH8, FUZ, UBOX5, DBNDD1, KMT5C, ABRACL, SSH3, PTCHD4, GIMAP7, TLX1, BMP8B, C3orf52, CILP2, ZCCHC3, PIGB, SLC35D3, MLANA, HCP5, SLC18A3, IGFALS, KRT1, EFEMP1,
MITF, P2RY4, HCN2, ATG5, ERGIC2, FOXF2, TRIM6, UBE2R2, SEC14L4, MUC13, RAB5C, ITSN2, ELP1, HSPA14, SOWAHC, KCNC3, TRIM26, TWF2, ZNF217, PUM1, LCP2, TMEM86A, ADAM22, KLHL29, MAP4K3,
SETD6, RBFOX2, SECISBP2, PGGT1B, MYL3, YME1L1, FNDC3A, MYO1F, RRP12, TRAF3IP2, SIRT5, COL8A2, SCAPER, USF1, PNPT1, ATP11C, PLEKHG3, GGCT, SF3B3, PIGQ, PRKAG1, HINT3, SLC4A11, RAB43, CAPN10,
AGA, DYM, EID3, PRR15, TCF25, ARPC5, AIMP2, KAT6A, TSPAN1, ASB1, USP47, NUP35, MCUB, RFC2, FMR1, DLX5, MAP7, PREP, PXMP2, LGALS7, RASSF4, TUFT1, AMD1, RBMX, NEU1,
MT-ATP6, HGD, CXXC5, ADAMTS9, KLF11, ACOT4, ACMSD, AASS, CBFB, BCLAF1, TST, FDXR

Gene list: Memory Disorders
Link: http://ctdbase.org/detail.go?type=disease&acc=MESH:D008569
